# mir580

Organism: Homo sapiens
Source: Harmonizome dataset GeneRIF Biological Term Annotations
Set type: biological term
Association: gene-biological term associations from literature-supported statements describing functions of genes
Measurement: association by literature curation

microRNA 580. microRNAs (miRNAs) are short (20-24 nt) non-coding RNAs that are involved in post-transcriptional regulation of gene expression in multicellular organisms by affecting both the stability and translation of mRNAs. miRNAs are transcribed by RNA polymerase II as part of capped and polyadenylated primary transcripts (pri-miRNAs) that can be either protein-coding or non-coding. The primary transcript is cleaved by the Drosha ribonuclease III enzyme to produce an approximately 70-nt stem-loop precursor miRNA (pre-miRNA), which is further cleaved by the cytoplasmic Dicer ribonuclease to generate the mature miRNA and antisense miRNA star (miRNA*) products. The mature miRNA is incorporated into a RNA-induced silencing complex (RISC), which recognizes target mRNAs through imperfect base pairing with the miRNA and most commonly results in translational inhibition or destabilization of the target mRNA. The RefSeq represents the predicted microRNA stem-loop. [provided by RefSeq, Sep 2009] (NCBI Entrez Gene Database, 693165)

Genes (2):
MIR580, TWIST1
